Organism: Homo sapiens
Source: Rat Genome Database disease ontology annotations
Evidence codes: IAGP association of genotype and phenotype

Genes annotated directly (1):
- B9D1 (B9 domain containing 1): IAGP from ClinVar; IAGP from OMIM; IAGP from ClinVar PMID:17576681; 2 more

Disease: Joubert Syndrome 27
A Joubert syndrome that has material basis in homozygous or compound heterozygous mutation in the B9D1 gene on chromosome 17p11.
Identifier: DOID:0110996
Synonyms: JBTS27
Parent terms: is a Joubert syndrome; is a intellectual disability
